Organism: Caenorhabditis elegans
Source: WormEnrichr library KEGG 2019
Set type: genes taking part in a curated pathway

Genes (13):
- pgm-2 (PGM_PMM_I domain-containing protein;Phosphoglucomutase-2)
- pfk-1.2 (ATP-dependent 6-phosphofructokinase 2)
- bgal-1 (Beta-galactosidase)
- ZK1058.3 (putative galactose-1-phosphate uridylyltransferase)
- pfk-1.1 (ATP-dependent 6-phosphofructokinase 1)
- pgm-1 (phosphoglucomutase (alpha-D-glucose-1,6-bisphosphate-dependent))
- Y39G8B.1 (NADP-dependent oxidoreductase domain-containing protein)
- gale-1 (UDP-glucose 4-epimerase)
- rml-1 (UTP--glucose-1-phosphate uridylyltransferase)
- hxk-1 (Phosphotransferase)
- aagr-1 (P-type domain-containing protein)
- C01B4.6 (Aldose 1-epimerase)
- Y19D10A.16 (Aldose 1-epimerase)

Gene set: Galactose metabolism
